# PMC11801220-NIHMS2038999-supplement-14.xlsx-Exc-MAF-gene_MAF

Organism: Homo sapiens
Source: Harmonizome dataset Rummagene Transcription Factor Associations 2026
Set type: transcription factor
Association: gene-transcription factor associations from automated text-mining of biomedical literature
Measurement: association by text-mining

Genes (294):
PLK5, NGEF, CMKLR1, GPR158, DLG2, GRIK1, IGDCC4, RGMA, CSRNP3, SH3PXD2B, CA10, AKAP6, TMEM132D, CADPS2, CNTN5, PHACTR1, CHD3, NEFH, PRKG2, COL11A1, SYT6, GAD1, RGS6, ABLIM3, NCAM1,
NXN, TMEM255A, LIN7A, PHIP, CAMK1D, KCTD8, MPDZ, CACNA1E, PAPPA, HEPACAM, KIRREL1, SCN3A, KCNT2, NYAP2, VAT1L, PTPRT, GRB10, RAB40B, GULP1, NEGR1, LRRC7, CHRM3, HTRA1, B3GAT1, MPPED1,
B3GALT1, FGFR1, PTCHD1, ACOT11, ANKS1B, CTDSPL, NTNG1, FBN2, FAT1, CDH6, NRG3, KCNB1, PLCXD3, RGS9, TMCC3, GALNT14, GSG1L, MMP16, TNR, PRKCQ, FSTL5, RGS7, RPH3A, CPNE5, PTPN13,
BMP6, CDON, SEMA6D, CDHR1, SV2B, PPP2R2B, OTOF, RERG, LMO3, ABR, CPEB2, ATP2B4, PDZRN3, FRZB, GPC5, NLGN1, EPHB2, LUZP2, TOX3, ZNF804B, PDE1A, GRM8, MICAL3, ROBO2, BRINP2,
SORBS2, RRAGB, CACNA1A, CHST8, DGKB, AGAP2, SLC6A1, EPHB1, IQSEC3, CUX2, INPP5A, EPB41L4B, EBF3, MAP2, KCNIP4, TRPC5, SPOCK1, MME, RAP1GAP2, SDK1, FNBP1L, SOX5, MAST4, GARNL3, TBC1D1,
NRIP1, CACNG3, P4HA3, SNCA, FAM81A, NECAB1, CELF4, GABRA5, LRRC4, GRIP1, CCDC112, TMEM108, GBX1, FAT4, PIP5K1B, PAX8, CPLX2, SALL3, GLRA1, PENK, GRIA3, SYT16, GRIK3, MAF, LRRC3B,
KCND2, TRO, DENND1B, PLCB1, PSD, BCL11A, RNF112, PCSK5, NXPH1, ARPP21, NDST3, ANK1, MEIS2, PLCH2, NTM, SH3KBP1, ADGRA1, GRIN2B, CHD5, RORA, NRP1, PCP4L1, KCNQ5, KCNJ6, GRB14,
GNAS, PARP8, UNC5D, INPP4B, HS6ST3, GADL1, MAP3K5, FAM124A, ZBTB20, CGNL1, ARHGAP6, GRIN2D, LIMCH1, LRRK2, SLC16A2, SCG3, TMEFF2, PLPP3, P3H2, PRKCA, DPP10, ADAMTSL1, ADARB2, GRIA1, PLPPR1,
EFNB2, ST6GALNAC5, DSCAML1, CHRM2, PCDH7, TRPS1, PAMR1, MGAT4C, GRIK2, NETO2, TRPC7, SCN3B, FMNL2, ELMOD1, SMAD3, FSTL4, MGAT5B, GPR149, CTNNAL1, SCN1A, FRMPD1, NRN1, PLEKHA7, PAX2, PCDH9,
THSD7A, CTNND2, KCNQ4, BAIAP3, MATN2, SGCZ, BCL11B, PLEKHA5, SKAP1, AHCYL2, GAD2, ELMO1, COL27A1, SEMA5B, RIMS1, ARHGAP24, RALYL, STX1A, TPM1, NKAIN2, LRFN5, CSGALNACT1, KIF26B, CDH22, ZDHHC14,
HAP1, PTPRD, C2CD2, PDZRN4, KCND3, MAN1A1, SMYD3, KCNIP2, PPFIBP2, CDH8, CACNA2D3, FBXL7, SLIT1, DPP6, SPARCL1, RELN, PTPRK, DAB1, TSPAN18, SLC6A5, SGSM2, PACRG, GRIN2A, ROR2, MYO1D,
EDIL3, GABRG2, KCNC2, HS3ST5, GSN, OXR1, TNFRSF1B, TMEM266, IQSEC1, CA12, ALCAM, SLC24A3, CHL1, GABRG3, DKK3, WSCD2, DPYD, FRYL, SLC6A7

Study: PMC11801220
